ruffle membrane
Xenopus tropicalis, Gene Ontology annotations

The portion of the plasma membrane surrounding a ruffle.

Identifier: GO:0032587
Parent terms: is a cell projection membrane; is a leading edge membrane; part of ruffle
Aspect: cellular component
Evidence codes: IBA biological aspect of ancestor; IEA electronic annotation; ISS sequence or structural similarity

Genes annotated directly (2):
- c2cd5 (C2 calcium-dependent domain containing 5): located in, ISS
- aif1l (allograft inflammatory factor 1-like): located in, IEA | colocalizes with, IBA

Genes annotated directly: located in, IEA (11):
- appl2 (adaptor protein, phosphotyrosine interacting with PH domain and leucine zipper 2)
- erbb2 (erb-b2 receptor tyrosine kinase 2)
- itgb1 (integrin subunit beta 1)
- LOC101735170 (acyl-coenzyme A thioesterase THEM4)
- mtmr9 (myotubularin related protein 9)
- myo1c (myosin IC)
- myo6 (myosin VI)
- pacsin1 (protein kinase C and casein kinase substrate in neurons 1)
- pacsin2 (protein kinase C and casein kinase substrate in neurons 2)
- sh3bgrl3 (SH3 domain binding glutamate-rich protein like 3)
- tesc (tescalcin)

Genes annotated directly: located in, IEA | is active in, IBA (4):
- eps8 (epidermal growth factor receptor pathway substrate 8)
- psd (pleckstrin and Sec7 domain containing)
- psd3 (pleckstrin and Sec7 domain containing 3)
- psd4 (pleckstrin and Sec7 domain containing 4)

Genes annotated directly: is active in, IBA (11):
arhgef2, eps8l1, eps8l2, eps8l3, jcad, LOC100496658, pla2g4f, plcg1, plcg2, plekho1, sh3yl1
